Gene set: Sleep Bruxism
Species: Homo sapiens
Database: Harmonizome dataset DisGeNET Gene-Disease Associations
Link: https://www.disgenet.org/browser/0/1/0/C0751771
Set type: disease
Association: gene-disease associations curated from genetic association studies
Measurement: genetic association by data aggregation from genome-wide association and other genetic association studies

Genes (7):
ACAD8 DRD2 DRD3 DRD5 HTR2A PSG5 REM1
